Epstein-Barr virus Envelope glycoprotein gp340 (EBV BLLF1)
Therapeutic Target Database, successful target

Gene: EBV BLLF1
Synonyms: Membrane antigen; MA; Envelope glycoprotein GP340
Function: Responsible for EBV binding to the CR2 receptor on human B-cells.

Drugs by highest clinical status
Approved: Docosanol (modulator)
